Organism: Mus musculus
Source: Alliance of Genome Resources disease annotations
Evidence codes: IEA electronic annotation

Associated genes (5):
- Ankk1 (ankyrin repeat and kinase domain containing 1): implicated via orthology, IEA based on ANKK1 (Hsa)
- Agxt2 (alanine-glyoxylate aminotransferase 2): implicated via orthology, IEA based on AGXT2 (Hsa)
- Nefl (neurofilament, light polypeptide): marker via orthology, IEA based on NEFL (Hsa)
- Slc6a3 (solute carrier family 6 (neurotransmitter transporter, dopamine), member 3): implicated via orthology, IEA based on SLC6A3 (Hsa)
- Ager (advanced glycosylation end product-specific receptor): implicated via orthology, IEA based on AGER (Hsa)

Disease: mild cognitive impairment
A cognitive disorder that is characterized by objective impairment in cognition with minimal impairment of their capacity to undertake the instrumental activities of daily living.
Identifier: DOID:0080832
Synonyms: mild cognitive impairments; mild neurocognitive disorder; mild neurocognitive disorders
Parent terms: is a Cognitive Dysfunction
